Ichthyosis prematurity syndrome
Homo sapiens, Enrichr library Rare Diseases AutoRIF Gene Lists

Set type: genes associated with a disease
Resource: https://amp.pharm.mssm.edu/geneshot/

Genes (22):
- ABCA12 (ATP binding cassette subfamily A member 12)
- ALOX12B (arachidonate 12-lipoxygenase, 12R type)
- ALOXE3 (arachidonate epidermal lipoxygenase 3)
- AREG (amphiregulin)
- CASP14 (caspase 14)
- CD36 (CD36 molecule (CD36 blood group))
- CERS3 (ceramide synthase 3)
- CYP4F22 (cytochrome P450 family 4 subfamily F member 22)
- EGF (epidermal growth factor)
- EGFR (epidermal growth factor receptor)
- EPGN (epithelial mitogen)
- EREG (epiregulin)
- ITCH (itchy E3 ubiquitin protein ligase)
- LIPN (lipase family member N)
- NIPAL4 (NIPA like domain containing 4)
- PIGG (phosphatidylinositol glycan anchor biosynthesis class G (EMM blood group))
- PNPLA1 (patatin like domain 1, omega-hydroxyceramide transacylase)
- SDR9C7 (short chain dehydrogenase/reductase family 9C member 7)
- SLC27A1 (solute carrier family 27 member 1)
- SLC27A4 (solute carrier family 27 member 4)
- STAT3 (signal transducer and activator of transcription 3)
- TGM1 (transglutaminase 1)
